# vitamin D3 biosynthetic process

Organism: Bos taurus
Source: Gene Ontology annotations
Aspect: biological process
Evidence codes: IBA biological aspect of ancestor; IEA electronic annotation

The chemical reactions and pathways resulting in the formation of vitamin D3.

Genes annotated directly (3):
- CYP27A1 (cytochrome P450 family 27 subfamily A member 1): involved in, IBA; IEA
- CYP27B1 (cytochrome P450 family 27 subfamily B member 1): involved in, IBA; IEA
- CYP2R1 (cytochrome P450 family 2 subfamily R member 1): involved in, IEA

Identifier: GO:1901755
Synonyms: calciol anabolism; calciol biosynthesis; calciol biosynthetic process; calciol formation; calciol synthesis; cholecalciferol biosynthesis
Parent terms: is a vitamin D biosynthetic process; is a polyol biosynthetic process
